# response to UV-A

Organism: Rattus norvegicus
Source: Gene Ontology annotations
Aspect: biological process
Evidence codes: IEA electronic annotation; ISO sequence orthology; ISS sequence or structural similarity

Any process that results in a change in state or activity of a cell or an organism (in terms of movement, secretion, enzyme production, gene expression, etc.) as a result of a UV-A radiation stimulus. UV-A radiation (UV-A light) spans the wavelengths 315 to 400 nm.

Genes annotated directly (4):
- Akt1 (AKT serine/threonine kinase 1): involved in, ISO
- Ccnd1 (cyclin D1): involved in, ISS; IEA; ISO
- Cryaa (crystallin, alpha A): acts upstream of or within, ISO
- Egfr (epidermal growth factor receptor): involved in, ISO

Further genes annotated to more specific terms (12):
- Cers1 (ceramide synthase 1)
- Gdf1 (growth differentiation factor 1)
- Mme (membrane metallo-endopeptidase)
- Mmp1 (matrix metallopeptidase 1)
- Mmp2 (matrix metallopeptidase 2)
- Mmp3 (matrix metallopeptidase 3)
- Mmp9 (matrix metallopeptidase 9)
- Opn1sw (opsin 1, short wave sensitive)
- Opn3 (opsin 3)
- Opn5 (opsin 5)
- Ppid (peptidylprolyl isomerase D)
- Timp1 (TIMP metallopeptidase inhibitor 1)

Identifier: GO:0070141
Synonyms: response to UV-A light stimulus; response to UV-A radiation stimulus; response to UVA light stimulus; response to UVA radiation stimulus
Parent terms: is a response to UV
Child terms with annotated genes: cellular response to UV-A (12)
